GO term: methotrexate transmembrane transporter activity
Species: Rattus norvegicus
Database: Gene Ontology annotations
Description: Enables the transfer of methotrexate, 4-amino-10-methylformic acid from one side of a membrane to the other. Methotrexate is a folic acid analogue and a potent competitive inhibitor of dihydrofolate reductase.
Identifier: GO:0015350
Parent terms: is a dicarboxylic acid transmembrane transporter activity; is a xenobiotic transmembrane transporter activity
Aspect: molecular function
Evidence codes: IDA direct assay; IEA electronic annotation; ISO sequence orthology; ISS sequence or structural similarity

Genes annotated directly (2):
- Slc19a1 (solute carrier family 19 member 1): enables, IDA PMID:10827155; IEA; ISO
- Slc46a1 (solute carrier family 46 member 1): enables, ISS; IEA; ISO
